non-syndromic X-linked intellectual disability 93
Mus musculus, Alliance of Genome Resources disease annotations

A non-syndromic X-linked intellectual disability characterized by mild to moderate intellectual disability and macrocephaly that has material basis in hemizygous mutation in the BRWD3 gene on chromosome Xq21.1.

Identifier: DOID:0112045
Synonyms: BRWD3-related condition; BRWD3-related disorder; INTELLECTUAL DISABILITY, X-LINKED 93; MRX93; XLID93; X-linked intellectual developmental disorder 93
Parent terms: is a non-syndromic X-linked intellectual disability; is a X-linked recessive disease; is a Macrocephaly
Evidence codes: IEA electronic annotation

Associated genes (1):
- Brwd3 (bromodomain and WD repeat domain containing 3): implicated via orthology, IEA based on BRWD3 (Hsa)
